# RP11-43D2.6

Organism: Homo sapiens
Source: miEAA, NPInter mature

microRNAs (1):
hsa-miR-106a-3p
